Set: MP_ABNORMAL_POST_TETANIC_POTENTIATION
Species: Mus musculus
Database: MSigDB 2026.2.Mm, Mammalian Phenotype Ontology
Description: defects in the size or duration of potentials that persist after tetanic stimulation of central synapses
Exact source: MP:0002921

Members (19):
Cnga2, Slc8a2, Agrn, Nrgn, Usp14, Shank3, Syn2, Rims1, Sct, Pde4b, Cybb, Crebbp, Grm4, Add2, Atxn7, Mapk9, Syngr1, Grik3, Stx1a
